# PMC8065873 F2

Organism: Homo sapiens
Source: Enrichr library PFOCR Pathways 2023
Set type: genes read from a pathway figure of a published paper
Resource: https://pfocr.wikipathways.org/

Genes (16):
- MMP2 (matrix metallopeptidase 2)
- CDK1 (cyclin dependent kinase 1)
- CDH1 (cadherin 1)
- VEGFA (vascular endothelial growth factor A)
- GSK3B (glycogen synthase kinase 3 beta)
- CXCR4 (C-X-C motif chemokine receptor 4)
- SRC (SRC proto-oncogene, non-receptor tyrosine kinase)
- CCL12
- CCL2 (C-C motif chemokine ligand 2)
- LOX (lysyl oxidase)
- ERBB2 (erb-b2 receptor tyrosine kinase 2)
- VEGFC (vascular endothelial growth factor C)
- CCR2 (C-C motif chemokine receptor 2)
- IGF1 (insulin like growth factor 1)
- EGFR (epidermal growth factor receptor)
- CXCL12 (C-X-C motif chemokine ligand 12)

Study: PMC8065873
